# transsulfuration

Organism: Canis lupus familiaris
Source: Gene Ontology annotations
Aspect: biological process
Evidence codes: IBA biological aspect of ancestor; IEA electronic annotation

The interconversion of homocysteine and cysteine via cystathionine. In contrast with enteric bacteria and mammals, Saccharomyces cerevisiae has two transsulfuration pathways employing two separate sets of enzymes.

Genes annotated directly (1):
- CTH (cystathionine gamma-lyase): involved in, IEA; IBA

Identifier: GO:0019346
Synonyms: transsulphuration
Parent terms: is a homocysteine metabolic process; is a proteinogenic amino acid metabolic process
